deoxyribonucleotide biosynthetic process
Schizosaccharomyces pombe, Gene Ontology annotations

The chemical reactions and pathways resulting in the formation of a deoxyribonucleotide, a compound consisting of deoxyribonucleoside (a base linked to a deoxyribose sugar) esterified with a phosphate group at either the 3' or 5'-hydroxyl group of the sugar.

Identifier: GO:0009263
Synonyms: deoxyribonucleotide anabolism; deoxyribonucleotide biosynthesis; deoxyribonucleotide formation; deoxyribonucleotide synthesis
Parent terms: is a biosynthetic process; is a deoxyribonucleotide metabolic process
Aspect: biological process
Evidence codes: IBA biological aspect of ancestor; IEA electronic annotation; ISS sequence or structural similarity

Genes annotated directly (2):
- cdc22 (ribonucleoside reductase large subunit Cdc22): involved in, IEA; ISS; IBA
- suc22 (ribonucleotide reductase small subunit Suc22): involved in, IEA
